pupal development (GO:0035209)
Drosophila melanogaster, FlyEnrichr library GO Biological Process 2018

Set type: genes annotated to a Gene Ontology biological process

Genes (10):
ash2, bs, ft, Gld, Mdh2, MED24, Patj, sit, Su(dx), Trf2
